protein homooligomerization
Candida tropicalis MYA-3404, Gene Ontology annotations

The process of creating protein oligomers, compounds composed of a small number, usually between three and ten, of identical component monomers. Oligomers may be formed by the polymerization of a number of monomers or the depolymerization of a large protein polymer.

Identifier: GO:0051260
Synonyms: protein homooligomer assembly; protein homooligomer biosynthesis; protein homooligomer biosynthetic process; protein homooligomer formation
Parent terms: is a protein complex oligomerization
Aspect: biological process
Evidence codes: IEA electronic annotation

Genes annotated directly (1):
- CTRG_00139 (uncharacterized protein): acts upstream of or within, IEA
